# GO0030910 olfactory placode formation

Organism: Homo sapiens
Source: miEAA, miRWalk GO mature

microRNAs (29):
hsa-miR-101-3p, hsa-miR-522-3p, hsa-miR-192-5p, hsa-miR-215-5p, hsa-miR-181a-5p, hsa-miR-320a-3p, hsa-miR-335-5p, hsa-miR-21-5p, hsa-miR-324-3p, hsa-miR-92a-3p, hsa-miR-140-5p, hsa-miR-122-5p, hsa-miR-148b-3p, hsa-miR-320c, hsa-miR-769-3p, hsa-miR-34b-3p, hsa-miR-98-5p, hsa-miR-34c-5p, hsa-miR-26b-5p, hsa-miR-15b-5p, hsa-miR-34a-5p, hsa-miR-429, hsa-miR-128-3p, hsa-miR-877-5p, hsa-miR-126-3p,
hsa-miR-484, hsa-miR-9-5p, hsa-miR-145-5p, hsa-miR-30c-5p
